# positive regulation of aorta morphogenesis

Organism: Mus musculus
Source: Gene Ontology annotations
Aspect: biological process
Evidence codes: IMP mutant phenotype

Any process that activates or increases the frequency, rate or extent of aorta morphogenesis.

Genes annotated directly (4):
- Ephb4 (Eph receptor B4): acts upstream of or within, IMP PMID:18952909
- Notch4 (notch 4): acts upstream of or within, IMP PMID:18952909
- Efnb2 (ephrin B2): acts upstream of or within, IMP PMID:18952909
- Notch1 (notch 1): acts upstream of or within, IMP PMID:18952909

Identifier: GO:1903849
Synonyms: up regulation of aorta morphogenesis; up-regulation of aorta morphogenesis; upregulation of aorta morphogenesis
Parent terms: is a regulation of aorta morphogenesis; is a positive regulation of artery morphogenesis
Regulates: positively regulates aorta morphogenesis
